# cellular heat acclimation (GO:0070370)

Organism: Homo sapiens
Source: miEAA, GO Annotations indirect mature

microRNAs (232):
hsa-let-7b-5p, hsa-miR-1-5p, hsa-miR-106b-5p, hsa-miR-10a-5p, hsa-miR-10b-5p, hsa-miR-1178-3p, hsa-miR-1226-3p, hsa-miR-1227-3p, hsa-miR-1244, hsa-miR-1247-3p, hsa-miR-125b-5p, hsa-miR-1276, hsa-miR-1277-5p, hsa-miR-1285-3p, hsa-miR-1292-5p, hsa-miR-1296-5p, hsa-miR-1306-3p, hsa-miR-130b-5p, hsa-miR-132-3p, hsa-miR-142-3p, hsa-miR-146a-5p, hsa-miR-146b-5p, hsa-miR-149-5p, hsa-miR-15a-5p, hsa-miR-15b-5p,
hsa-miR-16-5p, hsa-miR-17-5p, hsa-miR-181a-5p, hsa-miR-181b-5p, hsa-miR-181c-5p, hsa-miR-181d-5p, hsa-miR-1827, hsa-miR-183-5p, hsa-miR-18a-3p, hsa-miR-1910-3p, hsa-miR-193b-3p, hsa-miR-195-5p, hsa-miR-196a-3p, hsa-miR-197-3p, hsa-miR-20a-5p, hsa-miR-20b-5p, hsa-miR-212-3p, hsa-miR-219a-1-3p, hsa-miR-22-3p, hsa-miR-221-3p, hsa-miR-223-5p, hsa-miR-2355-5p, hsa-miR-2467-3p, hsa-miR-25-3p, hsa-miR-296-3p,
hsa-miR-30a-3p, hsa-miR-30b-5p, hsa-miR-30d-3p, hsa-miR-30d-5p, hsa-miR-30e-3p, hsa-miR-31-3p, hsa-miR-3145-5p, hsa-miR-3157-5p, hsa-miR-3160-3p, hsa-miR-3163, hsa-miR-3174, hsa-miR-3187-5p, hsa-miR-3198, hsa-miR-3202, hsa-miR-324-3p, hsa-miR-324-5p, hsa-miR-326, hsa-miR-328-3p, hsa-miR-330-5p, hsa-miR-331-3p, hsa-miR-335-3p, hsa-miR-335-5p, hsa-miR-339-5p, hsa-miR-340-5p, hsa-miR-34a-5p,
hsa-miR-34c-5p, hsa-miR-361-5p, hsa-miR-3612, hsa-miR-3613-3p, hsa-miR-3618, hsa-miR-3622a-3p, hsa-miR-3622b-3p, hsa-miR-3667-3p, hsa-miR-3674, hsa-miR-3686, hsa-miR-369-3p, hsa-miR-370-5p, hsa-miR-3714, hsa-miR-374a-5p, hsa-miR-374b-5p, hsa-miR-377-5p, hsa-miR-378a-3p, hsa-miR-378a-5p, hsa-miR-3924, hsa-miR-421, hsa-miR-423-3p, hsa-miR-424-5p, hsa-miR-425-3p, hsa-miR-4252, hsa-miR-4255,
hsa-miR-4257, hsa-miR-4262, hsa-miR-4309, hsa-miR-4421, hsa-miR-4424, hsa-miR-4496, hsa-miR-449a, hsa-miR-449b-5p, hsa-miR-452-3p, hsa-miR-4533, hsa-miR-455-3p, hsa-miR-4643, hsa-miR-466, hsa-miR-4678, hsa-miR-4682, hsa-miR-4687-5p, hsa-miR-4690-3p, hsa-miR-4709-5p, hsa-miR-4716-5p, hsa-miR-4729, hsa-miR-4742-3p, hsa-miR-4743-5p, hsa-miR-4753-3p, hsa-miR-4778-5p, hsa-miR-4789-3p,
hsa-miR-4793-3p, hsa-miR-484, hsa-miR-495-3p, hsa-miR-496, hsa-miR-497-5p, hsa-miR-505-3p, hsa-miR-508-5p, hsa-miR-5189-5p, hsa-miR-519d-3p, hsa-miR-520d-5p, hsa-miR-524-5p, hsa-miR-544b, hsa-miR-545-3p, hsa-miR-548aa, hsa-miR-548ac, hsa-miR-548ae-3p, hsa-miR-548ah-3p, hsa-miR-548aj-3p, hsa-miR-548am-3p, hsa-miR-548ap-3p, hsa-miR-548aq-3p, hsa-miR-548as-3p, hsa-miR-548at-3p, hsa-miR-548au-3p, hsa-miR-548ay-3p,
hsa-miR-548bb-3p, hsa-miR-548d-3p, hsa-miR-548h-3p, hsa-miR-548j-3p, hsa-miR-548p, hsa-miR-548t-3p, hsa-miR-548x-3p, hsa-miR-548z, hsa-miR-5581-3p, hsa-miR-5582-3p, hsa-miR-5588-3p, hsa-miR-5680, hsa-miR-5685, hsa-miR-5688, hsa-miR-5689, hsa-miR-5692b, hsa-miR-5692c, hsa-miR-5696, hsa-miR-5699-3p, hsa-miR-570-3p, hsa-miR-571, hsa-miR-579-3p, hsa-miR-595, hsa-miR-605-3p, hsa-miR-6073,
hsa-miR-6079, hsa-miR-6086, hsa-miR-612, hsa-miR-615-3p, hsa-miR-627-5p, hsa-miR-649, hsa-miR-6499-3p, hsa-miR-650, hsa-miR-6507-3p, hsa-miR-6511a-3p, hsa-miR-6511a-5p, hsa-miR-6511b-3p, hsa-miR-6512-3p, hsa-miR-6516-5p, hsa-miR-652-3p, hsa-miR-661, hsa-miR-664a-3p, hsa-miR-664b-3p, hsa-miR-6720-5p, hsa-miR-6734-3p, hsa-miR-6735-3p, hsa-miR-6750-5p, hsa-miR-6761-5p, hsa-miR-6765-3p, hsa-miR-6788-3p,
hsa-miR-6790-3p, hsa-miR-6815-5p, hsa-miR-6817-3p, hsa-miR-6822-5p, hsa-miR-6838-5p, hsa-miR-6849-3p, hsa-miR-6860, hsa-miR-6865-5p, hsa-miR-6868-3p, hsa-miR-6873-3p, hsa-miR-6889-3p, hsa-miR-7-1-3p, hsa-miR-7-2-3p, hsa-miR-7110-3p, hsa-miR-7162-3p, hsa-miR-744-5p, hsa-miR-766-3p, hsa-miR-769-5p, hsa-miR-7703, hsa-miR-7977, hsa-miR-8081, hsa-miR-877-3p, hsa-miR-924, hsa-miR-92a-3p, hsa-miR-92b-3p,
hsa-miR-93-5p, hsa-miR-934, hsa-miR-937-5p, hsa-miR-939-3p, hsa-miR-940, hsa-miR-941, hsa-miR-943
